Organism: Homo sapiens
Source: Enrichr library Jensen DISEASES
Set type: genes associated with a disease
Resource: http://diseases.jensenlab.org/

Genes (21):
- REEP6 (receptor accessory protein 6)
- ZNF444 (zinc finger protein 444)
- STK11 (serine/threonine kinase 11)
- MUTYH (mutY DNA glycosylase)
- CAB39 (calcium binding protein 39)
- PTEN (phosphatase and tensin homolog)
- STK11IP (serine/threonine kinase 11 interacting protein)
- SBNO2 (strawberry notch homolog 2)
- CAB39L (calcium binding protein 39 like)
- MIDN (midnolin)
- RNU12-2P (RNA, U12 small nuclear 2, pseudogene)
- STRADA (STE20 related adaptor alpha)
- PTPRH (protein tyrosine phosphatase receptor type H)
- WDR6 (WD repeat domain 6)
- BMPR1A (bone morphogenetic protein receptor type 1A)
- TP53 (tumor protein p53)
- SMAD4 (SMAD family member 4)
- CIRBP-AS1 (CIRBP antisense RNA 1)
- PMS1 (PMS1 homolog 1, mismatch repair system component)
- BRCA2 (BRCA2 DNA repair associated)
- PRKAR1A (protein kinase cAMP-dependent type I regulatory subunit alpha)

Gene set: Peutz-Jeghers syndrome
